Factor: SP3 (Sp3 transcription factor) (part 2 of 3)
Species: Homo sapiens
Database: GTRD 20.06
Method: at least one ChIP-seq meta-cluster of the factor in the promoter, -1000 to +100 bp from the transcription start site

Bound genes, continued:
ENSG00000262660, ENSG00000262879, ENSG00000263020, ENSG00000263212, ENSG00000263307, ENSG00000263620, ENSG00000263627, ENSG00000263709, ENSG00000263809, ENSG00000263884, ENSG00000264070, ENSG00000264300, ENSG00000264538, ENSG00000264545, ENSG00000264772, ENSG00000264920, ENSG00000265008, ENSG00000265257, ENSG00000265342, ENSG00000265818, ENSG00000265916, ENSG00000266904, ENSG00000266929, ENSG00000267001, ENSG00000267002,
ENSG00000267047, ENSG00000267059, ENSG00000267110, ENSG00000267140, ENSG00000267173, ENSG00000267179, ENSG00000267188, ENSG00000267228, ENSG00000267261, ENSG00000267278, ENSG00000267299, ENSG00000267314, ENSG00000267360, ENSG00000267416, ENSG00000267475, ENSG00000267532, ENSG00000267581, ENSG00000267676, ENSG00000267740, ENSG00000267750, ENSG00000267852, ENSG00000268133, ENSG00000268163, ENSG00000268266, ENSG00000268364,
ENSG00000268400, ENSG00000268790, ENSG00000268889, ENSG00000269107, ENSG00000269303, ENSG00000269307, ENSG00000269388, ENSG00000269476, ENSG00000269755, ENSG00000269859, ENSG00000269961, ENSG00000270024, ENSG00000270177, ENSG00000270316, ENSG00000270504, ENSG00000270562, ENSG00000270607, ENSG00000270761, ENSG00000271040, ENSG00000271099, ENSG00000271109, ENSG00000271119, ENSG00000271200, ENSG00000271335, ENSG00000271380,
ENSG00000271538, ENSG00000271741, ENSG00000271888, ENSG00000271949, ENSG00000271991, ENSG00000272104, ENSG00000272139, ENSG00000272162, ENSG00000272205, ENSG00000272438, ENSG00000272524, ENSG00000272556, ENSG00000272645, ENSG00000272657, ENSG00000272662, ENSG00000272663, ENSG00000272677, ENSG00000272734, ENSG00000272752, ENSG00000272762, ENSG00000272772, ENSG00000272822, ENSG00000272888, ENSG00000272916, ENSG00000272994,
ENSG00000273015, ENSG00000273025, ENSG00000273184, ENSG00000273189, ENSG00000273217, ENSG00000273269, ENSG00000273345, ENSG00000273432, ENSG00000273734, ENSG00000274086, ENSG00000274259, ENSG00000274269, ENSG00000274322, ENSG00000274430, ENSG00000274605, ENSG00000274775, ENSG00000274798, ENSG00000275198, ENSG00000275294, ENSG00000275674, ENSG00000276609, ENSG00000276784, ENSG00000276958, ENSG00000276991, ENSG00000277142,
ENSG00000277511, ENSG00000277602, ENSG00000277782, ENSG00000278013, ENSG00000278404, ENSG00000278922, ENSG00000278952, ENSG00000279114, ENSG00000279257, ENSG00000279259, ENSG00000279306, ENSG00000279362, ENSG00000279584, ENSG00000279601, ENSG00000279673, ENSG00000279753, ENSG00000279840, ENSG00000279865, ENSG00000279901, ENSG00000280046, ENSG00000280129, ENSG00000280160, ENSG00000280161, ENSG00000280187, ENSG00000280194,
ENSG00000280229, ENSG00000280277, ENSG00000280303, ENSG00000280331, ENSG00000280426, ENSG00000280440, ENSG00000280571, ENSG00000280607, ENSG00000280778, ENSG00000280987, ENSG00000281311, ENSG00000281501, ENSG00000282827, ENSG00000282836, ENSG00000282996, ENSG00000283108, ENSG00000283189, ENSG00000283201, ENSG00000283224, ENSG00000283269, ENSG00000283352, ENSG00000283403, ENSG00000283411, ENSG00000283430, ENSG00000283580,
ENSG00000283590, ENSG00000283635, ENTPD1-AS1, ENTPD2, ENTPD3-AS1, ENTPD7, ENTPD8, ENTR1, ENY2, EOLA1, EOLA1-DT, EOLA2-DT, EP300, EP400, EP400P1, EPAS1, EPB41, EPB41L1, EPB41L4A, EPCAM, EPG5, EPHA10, EPHA2, EPHA7, EPHB3,
EPHB4, EPHX1, EPHX2, EPN1, EPOR, EPS15-AS1, EPS15L1, EPS8, EPS8L1, ERAL1, ERBB2, ERBIN, ERC1, ERC2, ERCC2, ERCC5, ERCC6L2, ERCC6L2-AS1, ERCC8, ERF, ERGIC1, ERGIC3, ERI2, ERI3, ERICH1,
ERICH6-AS1, ERLEC1, ERLIN2, ERMAP, ERN1, ERO1B, ERP44, ERRFI1, ERVK3-1, ESCO2, ESD, ESF1, ESPN, ESR2, ESRP1, ESRRA, ESS2, ESYT1, ETFBKMT, ETFDH, ETFRF1, ETHE1, ETNK1, ETNK1-DT, ETNK2,
ETS2, ETV1, ETV2, ETV4, EVA1B, EVA1C, EVI5L, EXD3, EXO1, EXO5, EXOC2, EXOC4, EXOC5, EXOC6B, EXOC7, EXOSC2, EXOSC3, EXOSC7, EXPH5, EXT1, EXT2, EXTL2, EXTL3-AS1, EZH1, EZH2,
EZR, F2RL1, FAAH, FAAP20, FADS1, FADS2, FAHD1, FAHD2A, FAM117A, FAM120AOS, FAM120C, FAM124A, FAM131B-AS2, FAM133B, FAM135A, FAM13A, FAM149A, FAM149B1, FAM161A, FAM168A, FAM174A, FAM174A-DT, FAM174C, FAM187A, FAM193A,
FAM199X, FAM204A, FAM20A, FAM20B, FAM219A, FAM21EP, FAM220A, FAM221A, FAM222A, FAM222B, FAM227B, FAM228B, FAM234A, FAM241B, FAM24B, FAM32A, FAM3A, FAM3D, FAM43A, FAM86B1, FAM86C2P, FAM86DP, FAM86EP, FAM86FP, FAM86HP,
FAM86JP, FAM89A, FAM89B, FAM8A1, FAM91A1, FANCD2, FANCE, FANCG, FANK1, FARP2, FARS2, FARSA, FARSB, FASN, FASTKD1, FASTKD3, FASTKD4, FASTKD5, FAT1, FBH1, FBLN1, FBRS, FBXL12, FBXL13, FBXL14,
FBXL17, FBXL19, FBXL19-AS1, FBXL2, FBXL5, FBXL8, FBXL9P, FBXO10, FBXO11, FBXO16, FBXO21, FBXO22, FBXO24, FBXO27, FBXO33, FBXO36, FBXO4, FBXO42, FBXO45, FBXO46, FBXO48, FBXW11, FBXW2, FBXW5, FBXW7,
FBXW8, FCHO1, FCHSD1, FCHSD2, FDFT1, FDPS, FDX1, FGD5-AS1, FGF17, FGF2, FGF22, FGF5, FGFR1, FGFR1OP2, FGGY, FH, FHDC1, FHIP2B, FHIT, FHL1P1, FHOD1, FICD, FIGNL1, FIGNL2-DT, FIRRM,
FIS1, FIZ1, FJX1, FKBP11, FKBP14, FKBP15, FKBP1A, FKBP1B, FKBP2, FKBP3, FKBP4, FKBP5, FKBP7, FKBP9, FKBPL, FKRP, FLAD1, FLII, FLJ30679, FLJ33534, FLNA, FLT3LG, FLYWCH1, FMN1, FMNL2,
FMNL3, FMO4, FMR1, FMR1-AS1, FNBP4, FNDC11, FNDC3A, FNDC3B, FNDC4, FNIP1, FNTA, FNTB, FOCAD-AS1, FOSL1, FOSL2, FOXA1, FOXA2, FOXA3, FOXC1, FOXD3, FOXD3-AS1, FOXJ1, FOXL1, FOXN2, FOXN3,
FOXN3-AS1, FOXP1, FOXP4, FOXP4-AS1, FOXRED1, FOXRED2, FPGS, FPGT, FPGT-TNNI3K, FRA10AC1, FRAT1, FRAT2, FRG1, FRG1-DT, FRG1BP, FRMD3, FRMD4B, FRMD5, FRS2, FRS3, FRYL, FSCN1, FSD1, FSTL1, FSTL3,
FTO, FTSJ3, FUNDC1, FUS, FXR1, FXR2, FXYD7, FYN, FYRD1, FZD1, FZD4, FZD4-DT, FZD7, FZD9, FZR1, G0S2, G2E3, G3BP1, G3BP2, G6PD, GAA, GAB1, GABARAP, GABARAPL2, GABBR1,
GABRE, GABRQ, GADD45B, GALC, GALE, GALK2, GALNS, GALNT13, GALNT18, GALNT2, GALNT6, GALNT8, GALT, GAN, GANC, GAR1, GAR1-DT, GAREM1, GARIN5A, GARNL3, GARS1, GAS2, GAS2L1, GAS5, GAS7,
GATA3, GATA3-AS1, GATA4, GATA6, GATA6-AS1, GATAD2A, GATB, GBA1, GBA1LP, GBF1, GBX1, GCA, GCC2-AS1, GCFC2, GCHFR, GCLC, GCLM, GCNT1, GCNT2, GDE1, GDF15, GDF5, GDF9, GDI2, GDPD5,
GEMIN5, GEMIN8, GET3, GET4, GFI1B, GFM1, GFM2, GFOD2, GFOD3P, GFPT2, GFRA2, GFY, GGA3, GGCX, GGH, GGPS1, GGT7, GGTA1, GHITM, GHR, GID4, GIGYF2, GIHCG, GINS1, GINS2,
GINS3, GINS4, GIPC1, GIPR, GIT1, GJA3, GLA, GLCE, GLDC, GLI3, GLIPR1L2, GLMP, GLO1, GLOD4, GLRX2, GLRX3, GLRX5, GLUD1P3, GLYATL1-AS1, GM2A, GMCL1, GMEB2, GMNN, GMPR, GMPR2,
GNA12, GNA13, GNAI2, GNAL, GNAO1, GNAO1-DT, GNAQ, GNAS, GNB1, GNB2, GNB5, GNG10, GNG7, GNL1, GNL2, GNL3, GNPAT, GNPTAB, GNRHR2, GNS, GOLGA2, GOLGA5, GOLGA7, GOLGA7B, GOLGA7B-DT,
GOLIM4, GOLM2, GOLPH3L, GON4L, GOPC, GORAB-AS1, GORASP2, GOSR2, GOT1, GOT1-DT, GPAM, GPANK1, GPAT3, GPATCH8, GPBP1L1, GPC2, GPC4, GPCPD1, GPD1L, GPHN, GPHRA, GPM6B, GPN1, GPN2, GPR108,
GPR137, GPR137C, GPR146, GPR153, GPR157, GPR158, GPR161, GPR173, GPR199P, GPR3, GPR37, GPR39, GPR63, GPRASP1, GPRASP2, GPRIN1, GPS2, GPSM3, GPT2, GPX1, GRAMD1A, GRAMD2B, GRB2, GRB7, GRHL3,
GRID1-AS2, GRIK3, GRIN1, GRINA, GRK3, GRK3-AS1, GRK4, GRK6, GRM8, GRN, GRPEL1, GRSF1, GSDMA, GSN, GSPT1, GSR, GSTA4, GSTCD, GSTM3, GSTO2, GTF2A1, GTF2A1-AS1, GTF2B, GTF2E1, GTF2F2,
GTF2H1, GTF2H3, GTF2H4, GTF2IP12, GTF2IRD1P1, GTF3C1, GTF3C5, GTF3C6, GTPBP1, GTPBP2, GTPBP3, GTPBP4, GTSE1, GTSE1-DT, GUCD1, GUCY1B1, GUK1, GULP1, GUSB, GUSBP1, GUSBP11, GVQW3, GXYLT1, GZF1, H1-10,
H1-9P, H2AX, H2BC6, H3-3B, H4C11, H4C16, H4C2, H4C3, H4C4, H6PD, HABP4, HACD2, HACE1, HACL1, HAGH, HAGHL, HAGLR, HAND1, HAPLN2, HAPSTR1, HAPSTR2, HARBI1, HARS1, HARS2, HASPIN,
HAT1, HAUS1, HAUS3, HAUS4, HAUS5, HAUS5-DT, HAUS7, HAUS8, HAVCR2, HAX1, HBP1, HCFC1, HCFC1R1, HCG9, HCP5, HDAC1, HDAC10, HDAC11, HDAC11-AS1, HDAC2, HDAC3, HDAC5, HDAC6, HDAC7, HDAC8,
HDDC2, HDGF, HDGFL3, HDHD2, HDHD3, HDHD5-AS1, HDIP1, HDLBP, HEATR1, HEBP1, HEBP2, HECA, HECTD3, HECTD4, HECW1, HECW2, HELB, HELQ, HELZ2, HERC1, HERC3, HERPUD1, HERPUD2, HERPUD2-AS1, HEXA,
HEXA-AS1, HEXB, HEXIM1, HEXIM2, HEY1, HEY2, HEY2-AS1, HGH1, HGSNAT, HHIPL2, HIBADH, HIBCH, HIC1, HIF1AN, HIGD1A, HIKESHI, HILPDA, HILPDA-AS1, HINFP, HINT2, HIP1, HIP1R, HIPK1, HIPK1-AS1, HIPK2,
HIVEP1, HIVEP3, HJURP, HK2, HLA-DPB1, HLCS, HM13-AS1, HMBOX1, HMG20A, HMG20B, HMGA1, HMGB1, HMGB2, HMGCL, HMGCS1, HMGN1, HMGN2, HMGN3, HMGN3-AS1, HMOX2, HMX1, HNRNPA0, HNRNPA2B1, HNRNPAB, HNRNPC,
HNRNPD, HNRNPDL, HNRNPF, HNRNPH1, HNRNPH2, HNRNPH3, HNRNPK, HNRNPL, HNRNPU, HNRNPUL1, HNRNPUL2, HNRNPUL2-BSCL2, HOGA1, HOMER1, HOMEZ, HOOK1, HOOK2, HOOK3, HOXA10-AS, HOXA13, HOXA4, HOXA6, HOXA9, HOXB5, HOXB6,
HOXB9, HOXC5, HOXD1, HOXD10, HP1BP3, HPCA, HPCAL1, HPF1, HPS1, HPS3, HPS4, HPS5, HPSE, HRAS, HRH2, HS2ST1, HS3ST1, HS3ST3A1, HS3ST3B1, HS3ST5, HS6ST1, HS6ST3, HSBP1, HSCB, HSD11B1-AS1,
HSD17B10, HSD17B12, HSD17B14, HSD17B4, HSD17B8, HSD3B7, HSF2, HSP90AA1, HSP90AB1, HSPA13, HSPA2, HSPA2-AS1, HSPA5, HSPA5-DT, HSPA9, HSPB6, HSPBP1, HSPD1, HSPE1, HSPE1-MOB4, HSPH1, HTATIP2, HTATSF1, HTD2, HTR1B,
HTR3A, HTR7P1, HTRA2, HTT, HTT-AS, HUWE1, HYAL1, HYAL3, HYCC1, HYKK, HYPK, IBA57, IBA57-DT, ICAM3, ICAM4-AS1, ICAM5, ICE1, ICE2, ID1, ID2-AS1, ID3, ID4, IDH1, IDH1-AS1, IDH3A,
IDH3B, IDI1, IDNK, IDUA, IER2, IER3, IER3IP1, IER5L, IFFO2, IFI27L1, IFI30, IFI35, IFI6, IFNAR2, IFNGR1, IFNLR1, IFRD2, IFT122, IFT140, IFT172, IFT20, IFT25, IFT27, IFT43, IFT52,
IFT56, IFT57, IFT80, IFT81, IFT88, IFTAP, IGF2, IGF2BP3, IGF2R, IGFBP2, IGFLR1, IGHMBP2, IGLV1-47, IGSF11, IGSF3, IGSF8, IKBIP, IKBKG, IKZF5, IL10RA, IL11, IL12A, IL12A-AS1, IL17RA, IL17RB,
IL17RC, IL5, IL5RA, ILF3, ILF3-DT, ILK, ILRUN, ILRUN-AS1, IMMP2L, IMPA1, IMPA2, IMPACT, INAFM1, INCA1, INCENP, INF2, ING2, ING2-DT, INHA, INHBE, INO80B, INO80B-WBP1, INO80C, INPP5A, INPP5B,
INPP5F, INPP5K, INPPL1, INSIG1, INSIG1-DT, INSIG2, INSM2, INTS1, INTS10, INTS11, INTS12, INTS13, INTS14, INTS3, INTS4, INTS5, INTS6, INTS6-AS1, INTS9, INVS, IP6K1, IPMK, IPO11, IPO4, IPO5,
IPO7, IPO8, IQANK1, IQCB1, IQCH, IQGAP1, IQGAP3, IQSEC1, IQSEC2, IQUB, IRAG1-AS1, IRF1, IRF2BPL, IRF3, IRF9, IRS2, IRX4, IRX5, ISCA2, ISCU, ISG20, ISG20L2, ISL2, ISLR2, ISOC1,
IST1, ISY1, ISY1-RAB43, ISYNA1, ITCH, ITFG1, ITGA1, ITGA3, ITGA5, ITGA7, ITGAE, ITGB1, ITGB1-DT, ITGB3BP, ITK, ITPKA, ITPR1, ITPR1-DT, ITPR2, ITPRID2, ITPRIPL2, ITSN1, ITSN2, IVD, IZUMO1,
JADE1, JADE2, JAG1, JAGN1, JAK1, JAKMIP2, JARID2, JARID2-AS1, JMJD1C-AS1, JMJD6, JMJD8, JPT1, JPT2, JPX, JRKL, JSRP1, JUN, JUNB, JUP, KANK2, KANK3, KANSL1, KANSL2, KANSL3, KARS1,
KAT5, KAT6B, KAT7, KATNA1, KATNAL1, KATNB1, KATNBL1, KATNIP, KAZN, KBTBD3, KBTBD4, KBTBD6, KBTBD6-DT, KCNA3, KCNA6, KCNA6-AS1, KCNAB2, KCNB1, KCNC1, KCNC3, KCNC4-DT, KCNG1, KCNG3, KCNH3, KCNH4,
KCNIP2, KCNIP2-AS1, KCNIP3, KCNJ10, KCNJ11, KCNJ4, KCNK1, KCNK3, KCNK6, KCNN1, KCNN3, KCNQ1, KCNQ1OT1, KCNQ4, KCNS3, KCNV1, KCTD11, KCTD12, KCTD13, KCTD15, KCTD16, KCTD18, KCTD19, KCTD2, KCTD3,
KCTD5, KCTD6, KCTD9, KDELR1, KDM1A, KDM1B, KDM2A, KDM2B, KDM3A, KDM4A, KDM4B, KDM4D, KDM5A, KDM5B, KDM8, KDR, KDSR, KGD4, KHDC1, KHDC4, KHDRBS1, KHSRP, KIAA0040, KIAA0319, KIAA0319L,
KIAA0513, KIAA0753, KIAA1143, KIAA1328, KIAA1586, KIAA1958, KIAA2013, KIDINS220, KIF13B, KIF14, KIF15, KIF16B, KIF18A, KIF1A, KIF1B, KIF1C, KIF20B, KIF21A, KIF22, KIF23, KIF23-AS1, KIF26A, KIF27, KIF2A, KIF2C,
KIF5A, KIF5C, KIF6, KIF7, KIFC1, KIFC2, KIFC3, KIN, KIRREL1, KIT, KITLG, KIZ, KLC1, KLC4, KLF10, KLF11, KLF13, KLF16, KLF3, KLF5, KLHDC10, KLHDC4, KLHL17, KLHL20, KLHL21,
KLHL26, KLHL27, KLHL36, KLHL8, KLK13, KLLN, KLRG2, KMT2A, KMT2B, KMT2E, KMT5A, KMT5C, KNSTRN, KNTC1, KPNA3, KPNA4, KPNB1, KPNB1-DT, KRABD3, KRABD4, KRABD5, KRCC1, KREMEN1, KRI1, KRR1,
KRT8, KXD1, KYAT3, L2HGDH, L3MBTL1, L3MBTL2, LACC1, LACTB, LAMA3, LAMA4, LAMB1, LAMB2, LAMP1, LAMP2, LAMP3, LAMTOR2, LANCL2, LANCL3, LAPTM4A, LARGE1, LARGE1-AS1, LARGE2, LARP1, LARP1B, LARP4,
LARP6, LARS2, LAS1L, LATS2, LAYN, LBH, LBR, LBX1-AS1, LCK, LCMT1, LCMT1-AS1, LDAF1, LDB1, LDHA, LDHB, LDHC, LDLR, LDLRAD1, LEMD2, LEMD3, LENG8, LENG8-AS1, LEO1, LEPR, LETM1,
LGALS1, LGI4, LGMN, LHFPL2, LHFPL5, LHX2, LHX6, LHX9, LIG1, LIMA1, LIMK2, LIMS1, LIN37, LIN52, LIN54, LIN7B, LIN7C, LINC00240, LINC00339, LINC00466, LINC00471, LINC00472, LINC00473, LINC00632, LINC00667,
LINC00680, LINC00869, LINC00886, LINC00896, LINC00910, LINC00933, LINC00957, LINC01089, LINC01128, LINC01132, LINC01144, LINC01145, LINC01275, LINC01353, LINC01399, LINC01409, LINC01411, LINC01431, LINC01460, LINC01535, LINC01547, LINC01569, LINC01607, LINC01635, LINC01664,
LINC01686, LINC01703, LINC01750, LINC01770, LINC01775, LINC01779, LINC01972, LINC02043, LINC02166, LINC02175, LINC02202, LINC02210, LINC02210-CRHR1, LINC02226, LINC02356, LINC02381, LINC02609, LINC02614, LINC02749, LINC02777, LINC02901, LINC02982, LINC02985, LINC03011, LINC03126,
LINC03146, LINS1, LIPT2, LITAF, LIX1L, LIX1L-AS1, LLGL2, LMAN1, LMAN2, LMAN2L, LMBR1, LMBRD1, LMBRD2, LMF1, LMLN, LMNA, LMNB1, LMNB1-DT, LMNTD2, LMO4, LMTK2, LNX2, LOC100128093, LOC100130612, LOC100419318,
LOC100419928, LOC100506235, LOC100652758, LOC100996437, LOC100996660, LOC101926907, LOC101927572, LOC101927793, LOC101928965, LOC101929408, LOC101929536, LOC102723324, LOC102724159, LOC105274304, LOC105369167, LOC105369885, LOC105370103, LOC105370921, LOC105370941, LOC105371083, LOC105371430, LOC105372165, LOC105372253, LOC105372430, LOC105372725,
LOC105373496, LOC105377134, LOC107985020, LOC107986277, LOC112268270, LOC122526780, LOC124900275, LOC124900339, LOC124900430, LOC124902280, LOC124902453, LOC124902769, LOC124903031, LOC124903670, LOC124903852, LOC124904048, LOC124904522, LOC124904917, LOC124905119, LOC124906712, LOC124907725, LOC127814295, LOC388282, LOC400622, LOC730098,
LONP2, LONRF1, LOXL2, LPAR3, LPCAT1, LPCAT2, LPCAT4, LPIN2, LPIN3, LRBA, LRCH4, LRFN3, LRIF1, LRIG1, LRIG3, LRIG3-DT, LRP1, LRP10, LRP11, LRP2, LRP2BP, LRP4-AS1, LRP6, LRPAP1, LRPPRC,
LRRC1, LRRC14, LRRC23, LRRC27, LRRC28, LRRC3, LRRC3-DT, LRRC32, LRRC36, LRRC37A3, LRRC37A5P, LRRC37B, LRRC42, LRRC45, LRRC46, LRRC4B, LRRC51, LRRC59, LRRC71, LRRC75B, LRRC8C, LRRC8C-DT, LRRC8D, LRRC8E, LRRC9,
LRRCC1, LRRIQ3, LRRK2, LRSAM1, LSG1, LSM14B, LSM2, LSM7, LSS, LTAP1, LTBP3, LTBP4, LTV1, LUC7L3, LURAP1L-AS1, LUZP1, LYAR, LYNX1, LYPD1, LYPD5, LYPD6, LYPLA2, LYRM2, LYRM7, LYSET,
LZIC, LZTS3, MACF1, MACIR, MACROD1, MAD2L1BP, MAD2L2, MADCAM1, MAFA, MAGED1, MAGED2, MAGI1, MAGI2, MAGI2-AS3, MAGI3, MAGIX, MAGOHB, MAHAC, MAK, MAK16, MALAT1, MALSU1, MAML1, MAML3, MAN1A2,
MAN2B1, MAN2C1, MANBAL, MANEAL, MANF, MAOA, MAP1A, MAP1B, MAP1S, MAP2K1, MAP2K2, MAP2K4, MAP2K4P1, MAP3K10, MAP3K11, MAP3K12, MAP3K13, MAP3K14, MAP3K21, MAP3K3, MAP3K6, MAP3K7, MAP3K8, MAP4K1, MAP4K1-AS1,
MAP4K3, MAPK1, MAPK10, MAPK11, MAPK12, MAPK13, MAPK14, MAPK3, MAPK6, MAPK6-DT, MAPK8, MAPKAPK3, MAPKBP1, MAPRE2, MAPRE3, MARCHF10, MARCHF2, MARCHF3, MARCHF5, MARCHF6, MARCHF6-DT, MARCHF8, MARCHF9, MARCKS, MARCOL,
MARF1, MARK2, MARS1, MARVELD1, MARVELD2, MAST1, MAST4, MASTL, MAT2B, MATCAP2, MATK, MATN1-AS1, MAU2, MAX, MAZ, MBD2, MBD3, MBD3L1, MBD4, MBD5, MBD6, MBIP, MBLAC2, MBOAT7, MBTD1,
MBTPS1, MBTPS2, MCC, MCCC1, MCEE, MCF2L, MCF2L2, MCF2L2P1, MCFD2, MCM10, MCM2, MCM3, MCM3AP, MCM3AP-AS1, MCM4, MCM6, MCM7, MCM8-AS1, MCM9, MCMBP, MCOLN1, MCOLN3, MCRIP2, MCTP1, MCU,
MDC1, MDFIC, MDK, MDN1, MDP1, ME1, MEAK7, MECP2, MECR, MED13L, MED14, MED15, MED16, MED17, MED19, MED20, MED22, MED23, MED26, MED30, MED31, MED4, MED6, MED7, MED8,
MED9, MEF2A, MEF2D, MEGF8, MEGF9, MEIOC, MEMO1, MEMO1P4, MEN1, MESD, MET, METAP1, METAP2, METRN, METTL13, METTL15, METTL17, METTL18, METTL22, METTL23, METTL25, METTL25B, METTL2A, METTL2B, METTL3,
METTL4, METTL6, METTL8, MEX3C, MFF, MFF-DT, MFGE8, MFSD1, MFSD11, MFSD12, MFSD2A, MFSD8, MGAT1, MGAT4B, MGC16275, MGRN1, MHENCR, MIA3, MIAT, MIATNB, MIB1, MIB2, MICAL1, MICALL2, MICU1,
MICU2, MIDEAS, MIDN, MIEF2, MIEN1, MIER1, MIGA2, MIMS1, MIMS2, MINCR, MINDY1, MINDY3, MIOS, MIPEP, MIPEPP3, MIR1302-3, MIR132, MIR1538, MIR191, MIR194-1, MIR2113HG, MIR212, MIR22HG, MIR3180-4, MIR3180-5,
MIR3181, MIR3189, MIR3659HG, MIR3678, MIR378D2HG, MIR3912, MIR3928, MIR4449, MIR4453HG, MIR4458HG, MIR4479, MIR4482, MIR449C, MIR4638, MIR4665, MIR4674, MIR4710, MIR4726, MIR4727, MIR4733HG, MIR4757, MIR4999, MIR5091, MIR5188, MIR548AL,
MIR548AW, MIR5588, MIR5695, MIR5696, MIR6089, MIR638, MIR6853, MIR7155, MIR760, MIR9-1HG, MIR933, MIRLET7IHG, MIS12, MISFA, MISP3, MITF, MKNK1, MKNK2, MKRN2, MLEC, MLLT1, MLLT10, MLLT6, MLPH, MLX,
MLXIP, MMACHC, MMADHC, MMGT1, MMP11, MMP15, MMP16, MMP24OS, MMP25, MMS19, MMS22L, MN1, MNMIP1, MNT, MOAP1, MOB1A, MOB4, MOCS1, MOGS, MOK, MON1A, MON2, MORC2, MORC3, MORC4,
MORN4, MORN5, MOV10, MPC1, MPC2, MPDU1, MPDU1-AS1, MPG, MPHOSPH10, MPHOSPH8, MPI, MPLKIP, MPND, MPP1, MPP3, MPV17, MPZL1, MRC2, MRI1, MRM1, MRM3, MRNIP, MRNIP-DT, MROH6, MRPL1,
MRPL10, MRPL11, MRPL12, MRPL15, MRPL17, MRPL2, MRPL20-AS1, MRPL21, MRPL32, MRPL37, MRPL38, MRPL39, MRPL41, MRPL44, MRPL45, MRPL47, MRPL50, MRPL51, MRPL52, MRPL55, MRPL58, MRPS10, MRPS14, MRPS15, MRPS18A,
MRPS18B, MRPS18C, MRPS2, MRPS22, MRPS23, MRPS24, MRPS27, MRPS28, MRPS31, MRPS31P5, MRPS35, MRPS5, MRPS6, MRPS7, MRPS9, MRPS9-AS1, MRRF, MRS2, MRTFA, MRTFB, MSANTD2, MSANTD2-AS1, MSANTD4, MSC, MSC-AS1,
MSH3, MSH5, MSH5-SAPCD1, MSH6, MSRB1, MSRB2, MST1R, MSTO1, MSX2, MT1X, MT2A, MTA2, MTA3, MTAP, MTARC1, MTARC2, MTCH1, MTCL1, MTCP1, MTERF4, MTF1, MTF2, MTFR1L, MTFR2, MTG1,
MTHFD1, MTHFD2L, MTHFR, MTHFS, MTHFSD, MTIF2, MTMR10, MTMR12, MTMR14, MTMR4, MTMR9LP, MTNAP1, MTO1, MTOR, MTR, MTRES1, MTRF1, MTRF1L, MTRFR, MTRR, MUTYH, MVD, MX1, MXD1, MXD3,
MXI1, MYADM, MYBL1, MYCBP, MYCBP2, MYCBP2-AS1, MYCL, MYDGF, MYEOV, MYG1, MYH10, MYH14, MYH9, MYH9-DT, MYL12-AS1, MYL12A, MYL12B, MYL5, MYL6, MYL6B-AS1, MYLIP, MYLK, MYNN, MYO10, MYO15A,
MYO15B, MYO18A, MYO1C, MYO5C, MYO9A, MYO9B, MYORG, MYPOP, MYSM1, MZF1, MZT2B, N4BP2L1, N4BP2L2, NAA10, NAA15, NAA30, NAA35, NAA38, NAA60, NAA80, NAB2, NABP1, NACA, NACAD, NACC1,
NADK, NADK2, NAGK, NAGLU, NAGPA, NAIF1, NALT1, NAMPT, NAMPT-AS1, NANOS1, NAP1L4, NAPA, NAPB, NAPEPLD, NAPG, NAPRT, NARF, NARF-AS2, NARS1, NASP, NAT1, NAT14, NAT9, NAV2, NAXD,
NAXD-AS1, NBAS, NBEAL2, NBPF11, NBPF12, NBPF14, NBPF19, NBPF25P, NBR1, NCAM1, NCAM1-AS2, NCAPD2, NCAPD3, NCAPG2, NCBP1, NCBP2, NCBP2AS2, NCBP3, NCDN, NCKAP5-AS2, NCKAP5L, NCOA2, NCOA3, NCOA4, NCOA6,
NCOA7, NCOR1, NDC1, NDC80, NDE1, NDFIP2, NDFIP2-AS1, NDOR1, NDRG1, NDRG4, NDST2, NDUFA10, NDUFA11, NDUFA12, NDUFA13, NDUFA3, NDUFA5, NDUFA6, NDUFA6-DT, NDUFA7, NDUFA8, NDUFA9, NDUFAF2, NDUFAF3, NDUFAF5,
NDUFAF6, NDUFAF7, NDUFAF8, NDUFB5, NDUFB6, NDUFB7, NDUFC1, NDUFC2, NDUFC2-KCTD14, NDUFS2, NDUFS3, NDUFV1, NDUFV1-DT, NDUFV2, NDUFV2-AS1, NEBL, NECAP1, NECAP2, NECTIN2, NECTIN3, NEDD1, NEDD4L, NEDD8, NEDD8-MDP1, NEFH,
NEIL2, NEIL3, NEK5, NEK7, NELFB, NELFCD, NELFE, NEMP2, NEMP2-DT, NENF, NES, NET1, NEU3, NEUID, NEURL1B, NEURL2, NEURL4, NEUROD2, NEUROG1, NEXMIF, NF2, NFAT5, NFATC2IP, NFATC4, NFE2L2,
NFE2L3, NFIA, NFIB, NFIC, NFIX, NFKB2, NFKBIB, NFKBIE, NFKBIL1, NFRKB, NFU1, NFX1, NFXL1, NFYA, NGLY1, NGRN, NHLRC3, NHP2, NHSL1, NHSL2, NHSL3, NIBAN1, NIBAN3, NICN1, NID1,
NIFK, NIM1K, NIPAL3, NIPSNAP1, NIT1, NIT2, NKAIN3, NKAPD1, NKILA, NKIRAS1, NKIRAS2, NKX2-2, NKX2-8, NLE1, NLGN1, NLGN2, NLK, NLN, NLRP1, NLRP14, NMB, NMD3, NME2, NME7, NMNAT1,
NMRAL1, NMRK1, NMRK2, NMT1, NMT2, NOAZFP, NOC2L, NOC3L, NOC4L, NOL12, NOL4L, NOL9, NOLC1, NOP10, NOP14, NOP16, NOP2, NOP53, NOP9, NOPCHAP1, NOSIP, NOTCH1, NOTCH2, NOTCH2NLA, NOXA1,
NPAS1, NPC1, NPC2, NPHP1, NPHP3, NPHP3-ACAD11, NPHP4, NPIPB2, NPM1, NPM3, NPNT, NPRL2, NPTN, NPW, NQO1, NQO1-DT, NQO2, NQO2-AS1, NR1D1, NR1D2, NR1H2, NR1H3, NR2C1, NR2C2, NR2F1,
NR2F2, NR2F6, NR3C2, NRBP1, NRCAM, NRDC, NRDE2, NREP, NRG1, NRG2, NRGN, NRIP1, NRL, NRM, NRP1, NRSN2-AS1, NRXN2, NSA2, NSDHL, NSFL1C, NSL1, NSMCE2, NSMF, NSRP1, NSUN2,
NSUN6, NT5C, NT5C2, NT5DC3, NTAN1, NTAQ1, NTMT1, NTNG1, NTNG2, NTPCR, NTRK1, NTS, NUB1, NUBP2, NUCB1, NUCB2, NUCKS1, NUCLEOLIN, NUDC, NUDCD1, NUDT10, NUDT13, NUDT14, NUDT16, NUDT16-DT,
NUDT18, NUDT19, NUDT2, NUDT21, NUDT3, NUDT4, NUDT6, NUDT7, NUDT9, NUF2, NUMA1, NUP133, NUP155, NUP160, NUP188, NUP205, NUP214, NUP42, NUP43, NUS1, NUTF2, NUTM1, NVL, NXF1, NXN,
NXNL2, NXPH4, NXT1, NXT2, NYAP1, OAF, OARD1, OAS3, OAT, OAZ1, OBSCN-AS1, OBSL1, OCA2, OCIAD2, ODAD1, ODAD3, ODAD4, ODF2, ODR4, OGA, OGFOD1, OGFOD2, OGFR, OGFR-AS1, OGFRL1,
OGT, OLA1, OLIG1, OLIG2, ONECUT2, OPA1, OPA3, OPN3, OPRL1, OPTN, ORAI1, ORC2, ORC3, ORC4, ORC5, ORMDL1, ORMDL2, OS9, OSBP, OSBP2, OSBPL10, OSBPL11, OSBPL1A, OSBPL3, OSBPL5,
OSBPL7, OSBPL8, OSBPL9, OSCAR, OSCP1, OSER1, OSER1-DT, OSGIN1, OST4, OSTF1, OTOP2, OTUB1, OTUB2, OTUD1, OTUD4, OTUD6B, OTUD6B-AS1, OTUD7B, OTULINL, OTX1, OVCA2, OXCT1, OXLD1, OXR1, P2RX2,
P2RX4, P2RX6, P3H1, P3H3, P4HA2, P4HA3, P4HB, PA2G4, PABIR2, PABIR3, PABPC1, PABPC1L, PABPN1, PACC1, PACRG, PACS1, PACSIN2, PAFAH1B1, PAFAH1B3, PAFAH2, PAICS, PAIP1, PAIP2B, PAK1, PAK2,
PAK4, PAK5, PALD1, PALLD, PAM16, PANK1, PANK2, PANK3, PAPOLG, PAPSS2, PAQR4, PAQR5, PAQR5-DT, PARD3, PARD6G, PARL, PARN, PARP10, PARP11, PARP12, PARP3, PARP6, PASK, PATJ, PATL1-DT,
PAX2, PAX3, PAX9, PBK, PBRM1, PBX1, PBX2, PBX4, PCBP2, PCBP3, PCBP4, PCCA, PCDH10, PCDH10-DT, PCDH7, PCDH9, PCDHAC1, PCED1A, PCGF2, PCGF3, PCLAF, PCMTD1, PCNA, PCNT, PCNX2,
PCSK5, PCYOX1L, PCYT2, PDCD10, PDCD2, PDCD6, PDCD7, PDCL3, PDE1B, PDE3A, PDE4DIP, PDE6D, PDIA3, PDIA4, PDIA5, PDIA6, PDK1, PDK2, PDLIM3, PDLIM5, PDP1, PDPK1, PDPR, PDPR2P, PDRG1,
PDS5A, PDS5B, PDSS2, PDXDC1, PDXDC2P, PDXDC2P-NPIPB14P, PDXK, PDXP, PDXP-DT, PDZD2, PDZD7, PEAK1, PEF1, PEG13, PELI1, PELI3, PELO, PELO-AS1, PELP1, PELP1-DT, PEPD, PER1, PER2, PER3, PES1,
PET100, PEX10, PEX11A, PEX11B, PEX14, PEX16, PEX19, PEX3, PFAS, PFDN2, PFDN4, PFDN5, PFDN6, PFKFB2, PFKFB3, PFKFB3-AS1, PFKM, PFN1, PGAM1, PGAP1, PGAP3, PGAP4, PGBD1, PGBD4, PGF,
PGK1, PGM1, PGM2, PGM2L1, PGM5, PGM5P2, PGP, PGR, PGS1, PHAF1, PHB2, PHC1, PHETA1, PHF12, PHF13, PHF19, PHF20, PHF23, PHF5A, PHF6, PHF7, PHF8, PHGDH, PHIP, PHKB
